# ventricular zone (part 2 of 2)

Organism: Danio rerio
Source: Alliance of Genome Resources curated wild-type expression
Aspect: zebrafish anatomy

Proliferative region that is part of the ventricular system.  The cells directly face the ventricle.

Genes expressed here, continued:
- metap1 (methionyl aminopeptidase 1): (Hatching:Long-pec, RNA in situ); (Pharyngula:High-pec, RNA in situ)
- metrnla: (Pharyngula:High-pec, RNA in situ); (Hatching:Long-pec, RNA in situ)
- mfge8a: (Larval:Day 5, RNA in situ); (Pharyngula:High-pec, RNA in situ); 1 more
- mgll: (Hatching:Long-pec, RNA in situ); (Pharyngula:High-pec, RNA in situ)
- mibp2: (Pharyngula:Prim-25, RNA in situ); (Pharyngula:Prim-15, RNA in situ)
- mir34b: (Adult, RNA in situ) PMID:17711588
- mir9-2 (microRNA 9-2): (Hatching:Long-pec, RNA in situ) PMID:27783951
- mir9-6: (Juvenile:Days 30-44, RNA in situ) PMID:27783951
- mir92b: (Larval:Day 5, RNA in situ) PMID:17711588; (Adult, RNA in situ) PMID:17711588
- mmp15b: (Larval:Protruding-mouth, RNA in situ) PMID:22684036; (Larval:Day 5, RNA in situ) PMID:22684036
- mpdu1a: (Pharyngula:High-pec, RNA in situ); (Hatching:Long-pec, RNA in situ)
- msh2: (Hatching:Long-pec, RNA in situ); (Pharyngula:High-pec, RNA in situ)
- msna: (Hatching:Long-pec, RNA in situ); (Pharyngula:High-pec, RNA in situ)
- mtfr2: (Hatching:Long-pec, RNA in situ); (Pharyngula:High-pec, RNA in situ)
- mtr: (Pharyngula:High-pec, RNA in situ); (Hatching:Long-pec, RNA in situ); 2 more
- mybbp1a: (Pharyngula:Prim-25, RNA in situ); (Pharyngula:High-pec, RNA in situ); 2 more
- myca: (Pharyngula:Prim-15, RNA in situ); (Segmentation:26+ somites, RNA in situ); 6 more
- naalad2: (Pharyngula:High-pec, RNA in situ); (Hatching:Long-pec, RNA in situ)
- nap1l4a: (Pharyngula:High-pec, RNA in situ); (Hatching:Long-pec, RNA in situ)
- nasp: (Pharyngula:High-pec, RNA in situ); (Hatching:Long-pec, RNA in situ)
- nat10: (Hatching:Long-pec, RNA in situ); (Pharyngula:High-pec, RNA in situ)
- ncapd2: (Pharyngula:Prim-15, RNA in situ); (Pharyngula:Prim-25, RNA in situ)
- ncapg: (Hatching:Long-pec, RNA in situ); (Pharyngula:High-pec, RNA in situ)
- nedd1: (Pharyngula:Prim-5, immunohistochemistry) PMID:20150915
- neo1a: (Hatching:Pec-fin, RNA in situ) PMID:12351191
- nes: (Hatching:Pec-fin, RNA in situ) PMID:17651502; (Larval:Day 4, RNA in situ) PMID:17651502; 2 more
- nfkbiab (nuclear factor of kappa light polypeptide gene enhancer in B-cells inhibitor, alpha b): (Pharyngula:Prim-15, RNA in situ); (Segmentation:20-25 somites, RNA in situ); 3 more
- nherf1a: (Pharyngula:Prim-25, RNA in situ); (Hatching:Long-pec, RNA in situ); 2 more
- nhsl1a: (Pharyngula:Prim-15, RNA in situ); (Pharyngula:Prim-25, RNA in situ)
- nme5: (Hatching:Long-pec, RNA in situ); (Pharyngula:High-pec, RNA in situ)
- notch1b: (Hatching:Long-pec, RNA in situ); (Pharyngula:Prim-5, RNA in situ); 6 more
- nptnb: (Larval:Day 5, RNA in situ)
- nr2e1: (Pharyngula:Prim-25, RNA in situ); (Larval:Protruding-mouth, RNA in situ); 4 more
- nr2f1a: (Hatching:Long-pec, RNA in situ); (Larval:Day 5, RNA in situ); 4 more
- nr2f1b: (Pharyngula:High-pec, RNA in situ); (Pharyngula:Prim-25, RNA in situ); 8 more
- nr2f2: (Pharyngula:Prim-15, RNA in situ); (Pharyngula:High-pec, RNA in situ); 8 more
- nr2f5: (Pharyngula:Prim-5, RNA in situ); (Larval:Protruding-mouth, RNA in situ); 2 more
- nr2f6a: (Hatching:Long-pec, RNA in situ); (Pharyngula:High-pec, RNA in situ)
- odad4: (Pharyngula:Prim-5, RNA in situ); (Pharyngula:Prim-15, RNA in situ); 5 more
- ogg1: (Pharyngula:Prim-5, RNA in situ) PMID:24075420
- osbpl2a (oxysterol binding protein-like 2a): (Hatching:Long-pec, RNA in situ) PMID:27063776; (Pharyngula:Prim-5, RNA in situ) PMID:27063776
- osbpl2b: (Hatching:Long-pec, RNA in situ); (Hatching:Long-pec, RNA in situ) PMID:27063776; 7 more
- pacsin3 (protein kinase C and casein kinase substrate in neurons 3): (Pharyngula:Prim-25, RNA in situ); (Hatching:Long-pec, RNA in situ); 2 more
- pak2b: (Pharyngula:High-pec, RNA in situ) PMID:17573532
- pard6gb: (Pharyngula:Prim-15, RNA in situ); (Pharyngula:Prim-25, RNA in situ); 5 more
- pcdh10a: (Pharyngula:Prim-15, RNA in situ); (Segmentation:20-25 somites, RNA in situ); 3 more
- pcdh7b: (Segmentation:26+ somites, RNA in situ); (Pharyngula:Prim-15, RNA in situ); 3 more
- pcna: (Hatching:Long-pec, RNA in situ) PMID:16378757; (Larval:Protruding-mouth, RNA in situ) PMID:16721065; 1 more
- pds5b: (Pharyngula:Prim-5, RNA in situ) PMID:19723591
- pdxka: (Pharyngula:Prim-15, RNA in situ); (Pharyngula:High-pec, RNA in situ); 3 more
- pes1: (Pharyngula:High-pec, RNA in situ); (Hatching:Long-pec, RNA in situ)
- pgr: (Adult, immunohistochemistry) PMID:19741205
- pif1 (PIF1 5'-to-3' DNA helicase homolog (S. cerevisiae)): (Pharyngula:High-pec, RNA in situ); (Hatching:Long-pec, RNA in situ)
- plag1: (Pharyngula:Prim-25, RNA in situ) PMID:16378757; (Pharyngula:Prim-15, RNA in situ) PMID:16378757; 2 more
- plagl2: (Pharyngula:Prim-25, RNA in situ) PMID:16378757; (Pharyngula:Prim-5, RNA in situ) PMID:16378757; 1 more
- plekhg4: (Hatching:Long-pec, RNA in situ); (Pharyngula:High-pec, RNA in situ)
- plod3: (Pharyngula:High-pec, RNA in situ); (Hatching:Long-pec, RNA in situ)
- plp1a (proteolipid protein 1a): (Larval:Days 21-29, RNA in situ) PMID:16289898
- pmepa1: (Pharyngula:High-pec, RNA in situ); (Hatching:Long-pec, RNA in situ)
- pola1: (Pharyngula:High-pec, RNA in situ); (Hatching:Long-pec, RNA in situ)
- pole2: (Pharyngula:High-pec, RNA in situ); (Pharyngula:Prim-15, RNA in situ); 2 more
- pole3 (polymerase (DNA directed), epsilon 3 (p17 subunit)): (Hatching:Long-pec, RNA in situ); (Pharyngula:High-pec, RNA in situ)
- polr1a: (Pharyngula:High-pec, RNA in situ); (Hatching:Long-pec, RNA in situ)
- pou3f3a: (Pharyngula:High-pec, RNA in situ); (Segmentation:26+ somites, RNA in situ); 5 more
- prim1: (Hatching:Long-pec, RNA in situ); (Pharyngula:Prim-15, RNA in situ); 2 more
- prom1a: (Hatching:Long-pec, RNA in situ) PMID:20503380; (Pharyngula:Prim-25, RNA in situ) PMID:20503380
- prom1b: (Hatching:Long-pec, RNA in situ) PMID:20503380
- psat1 (phosphoserine aminotransferase 1): (Pharyngula:High-pec, RNA in situ); (Larval:Day 5, RNA in situ); 3 more
- ptch1: (Segmentation:20-25 somites, RNA in situ); (Adult, RNA in situ) PMID:29630949; 4 more
- ptch2: (Pharyngula:Prim-15, RNA in situ); (Pharyngula:Prim-25, RNA in situ)
- ptf1a: (Adult, RNA in situ) PMID:20388506; (Pharyngula:Prim-5, RNA in situ) PMID:25294126; 3 more
- ptgr1.1: (Hatching:Long-pec, RNA in situ); (Pharyngula:Prim-15, RNA in situ); 2 more
- ptgr2: (Pharyngula:High-pec, RNA in situ); (Pharyngula:Prim-15, RNA in situ); 5 more
- ptn: (Larval:Day 5, RNA in situ); (Segmentation:26+ somites, RNA in situ); 6 more
- ptpn21: (Pharyngula:Prim-5, RNA in situ) PMID:17893246; (Pharyngula:Prim-25, RNA in situ) PMID:17893246
- ptprsa (protein tyrosine phosphatase receptor type Sa): (Pharyngula:Prim-5, RNA in situ) PMID:11731262
- ptprz1b (protein tyrosine phosphatase receptor type Z1b): (Hatching:Long-pec, RNA in situ); (Pharyngula:Prim-5, RNA in situ); 4 more
- pxylp1: (Hatching:Long-pec, RNA in situ); (Pharyngula:Prim-5, RNA in situ); 5 more
- qki2: (Pharyngula:Prim-25, RNA in situ); (Pharyngula:Prim-15, RNA in situ); 6 more
- rad21a: (Pharyngula:Prim-5, RNA in situ) PMID:19723591; (Pharyngula:Prim-5, RNA in situ) PMID:20553708; 1 more
- rarab: (Pharyngula:Prim-15, RNA in situ); (Pharyngula:Prim-25, RNA in situ)
- rars1: (Hatching:Long-pec, RNA in situ); (Pharyngula:High-pec, RNA in situ)
- rasgef1bb: (Pharyngula:High-pec, RNA in situ); (Hatching:Long-pec, RNA in situ)
- rasl11b: (Pharyngula:Prim-15, RNA in situ); (Pharyngula:Prim-25, RNA in situ)
- rassf1 (Ras association domain family member 1): (Pharyngula:Prim-15, RNA in situ); (Pharyngula:High-pec, RNA in situ); 2 more
- rassf2a: (Hatching:Long-pec, RNA in situ); (Pharyngula:High-pec, RNA in situ)
- rcc1: (Pharyngula:High-pec, RNA in situ); (Hatching:Long-pec, RNA in situ)
- rest: (Pharyngula:High-pec, RNA in situ) PMID:20122919
- rfc4: (Pharyngula:High-pec, RNA in situ); (Hatching:Long-pec, RNA in situ)
- rgmd: (Pharyngula:High-pec, RNA in situ); (Hatching:Long-pec, RNA in situ); 2 more
- rgs12b (regulator of G protein signaling 12b): (Pharyngula:High-pec, RNA in situ); (Pharyngula:Prim-25, RNA in situ); 2 more
- rhbdl3: (Pharyngula:High-pec, RNA in situ); (Hatching:Long-pec, RNA in situ)
- riox2: (Pharyngula:Prim-15, RNA in situ); (Pharyngula:Prim-25, RNA in situ)
- rnaseh2b: (Pharyngula:Prim-25, RNA in situ); (Pharyngula:High-pec, RNA in situ); 2 more
- rnf128a: (Larval:Day 5, RNA in situ)
- robo4: (Pharyngula:High-pec, RNA in situ); (Pharyngula:Prim-15, RNA in situ); 2 more
- rpe65b: (Larval:Protruding-mouth, RNA in situ) PMID:17868371
- rpl7l1: (Pharyngula:Prim-15, RNA in situ); (Hatching:Long-pec, RNA in situ); 2 more
- rrp12: (Pharyngula:Prim-5, RNA in situ); (Segmentation:20-25 somites, RNA in situ); 1 more
- rsl24d1: (Hatching:Long-pec, RNA in situ) PMID:26420894
- ryk: (Larval:Day 4, RNA in situ) PMID:20660632
- sall1a: (Hatching:Long-pec, RNA in situ); (Pharyngula:High-pec, RNA in situ)
- sb:cb1050: (Pharyngula:Prim-15, RNA in situ); (Pharyngula:Prim-25, RNA in situ); 2 more
- sb:cb784: (Pharyngula:High-pec, RNA in situ); (Pharyngula:Prim-25, RNA in situ); 2 more
- scpep1: (Pharyngula:High-pec, RNA in situ); (Hatching:Long-pec, RNA in situ)
- selenoh: (Pharyngula:Prim-15, RNA in situ); (Pharyngula:High-pec, RNA in situ); 2 more
- septin10: (Larval:Day 4, RNA in situ) PMID:39672481; (Hatching:Long-pec, RNA in situ) PMID:39672481
- septin12: (Hatching:Long-pec, RNA in situ) PMID:39672481
- septin8b: (Adult, RNA in situ) PMID:28414113
- sfrp5: (Pharyngula:High-pec, RNA in situ); (Hatching:Long-pec, RNA in situ); 2 more
- sh2d3cb: (Hatching:Long-pec, RNA in situ); (Pharyngula:High-pec, RNA in situ)
- sh3bp4a: (Hatching:Long-pec, RNA in situ); (Pharyngula:High-pec, RNA in situ)
- sh3gl1b: (Pharyngula:High-pec, RNA in situ); (Hatching:Long-pec, RNA in situ)
- shcbp1: (Pharyngula:High-pec, RNA in situ); (Pharyngula:Prim-25, RNA in situ); 2 more
- shisa2a: (Segmentation:26+ somites, RNA in situ); (Pharyngula:Prim-5, RNA in situ); 1 more
- shroom2a: (Hatching:Long-pec, RNA in situ); (Segmentation:20-25 somites, RNA in situ); 5 more
- si:ch1073-184j22.2: (Hatching:Long-pec, RNA in situ); (Pharyngula:High-pec, RNA in situ)
- si:ch211-113c15.1: (Hatching:Long-pec, RNA in situ); (Pharyngula:Prim-25, RNA in situ); 2 more
- si:dkey-204f11.66p: (Segmentation:20-25 somites, RNA in situ); (Segmentation:26+ somites, RNA in situ); 5 more
- si:dkey-42i9.4: (Pharyngula:High-pec, RNA in situ); (Hatching:Long-pec, RNA in situ)
- si:dkey-85k7.7: (Larval:Day 5, RNA in situ)
- skp2: (Hatching:Long-pec, RNA in situ); (Pharyngula:High-pec, RNA in situ)
- slc12a4: (Pharyngula:Prim-25, RNA in situ); (Pharyngula:High-pec, RNA in situ); 2 more
- slc15a4: (Hatching:Long-pec, RNA in situ); (Pharyngula:High-pec, RNA in situ)
- slc1a4: (Hatching:Long-pec, RNA in situ); (Pharyngula:High-pec, RNA in situ)
- slitrk2: (Pharyngula:Prim-5, RNA in situ); (Hatching:Long-pec, RNA in situ); 6 more
- slx4ip: (Pharyngula:Prim-15, RNA in situ); (Pharyngula:Prim-25, RNA in situ)
- smad7: (Hatching:Long-pec, RNA in situ); (Pharyngula:High-pec, RNA in situ)
- smarca4a: (Larval:Day 5, RNA in situ)
- smarcd1: (Larval:Day 5, RNA in situ)
- smc1al: (Pharyngula:Prim-5, RNA in situ) PMID:19723591
- smc2: (Pharyngula:High-pec, RNA in situ); (Larval:Day 4, RNA in situ) PMID:34572426; 5 more
- smc3 (structural maintenance of chromosomes 3): (Pharyngula:Prim-5, RNA in situ) PMID:19723591
- smc4 (structural maintenance of chromosomes 4): (Pharyngula:Prim-5, RNA in situ) PMID:19723591
- smoc2: (Hatching:Long-pec, RNA in situ) PMID:23559552
- sncgb (synuclein, gamma b (breast cancer-specific protein 1)): (Pharyngula:Prim-25, RNA in situ); (Pharyngula:Prim-15, RNA in situ)
- snx15: (Pharyngula:High-pec, RNA in situ); (Pharyngula:Prim-25, RNA in situ); 2 more
- snx1a: (Hatching:Long-pec, RNA in situ); (Pharyngula:High-pec, RNA in situ)
- sort1a (sortilin 1a): (Pharyngula:Prim-15, RNA in situ); (Pharyngula:Prim-5, RNA in situ); 5 more
- sox13 (SRY-box transcription factor 13): (Hatching:Long-pec, RNA in situ); (Pharyngula:High-pec, RNA in situ)
- sox19a: (Hatching:Long-pec, RNA in situ); (Pharyngula:High-pec, RNA in situ)
- sox2: (Pharyngula:Prim-25, RNA in situ); (Pharyngula:Prim-15, RNA in situ)
- sox5: (Pharyngula:Prim-15, RNA in situ); (Hatching:Long-pec, RNA in situ); 5 more
- sox9b (SRY-box transcription factor 9b): (Pharyngula:High-pec, RNA in situ); (Pharyngula:Prim-25, RNA in situ); 3 more
- st3gal5: (Hatching:Long-pec, RNA in situ) PMID:25534026; (Pharyngula:Prim-25, RNA in situ)
- st8sia1: (Pharyngula:Prim-5, RNA in situ) PMID:18642128; (Pharyngula:Prim-25, RNA in situ) PMID:18642128
- stil: (Larval:Protruding-mouth, RNA in situ) PMID:24153002
- sulf2a: (Segmentation:20-25 somites, RNA in situ); (Pharyngula:Prim-15, RNA in situ); 3 more
- swap70b: (Pharyngula:Prim-25, RNA in situ); (Pharyngula:High-pec, RNA in situ); 3 more
- syngr1a: (Pharyngula:High-pec, RNA in situ); (Hatching:Long-pec, RNA in situ)
- tal1: (Hatching:Long-pec, RNA in situ); (Pharyngula:High-pec, RNA in situ)
- tcf7l1a: (Pharyngula:High-pec, RNA in situ); (Pharyngula:Prim-15, RNA in situ); 2 more
- tead1a (TEA domain family member 1a): (Hatching:Long-pec, RNA in situ); (Pharyngula:Prim-15, RNA in situ); 2 more
- tead3a: (Pharyngula:Prim-15, RNA in situ); (Pharyngula:Prim-25, RNA in situ)
- tgfb3: (Pharyngula:Prim-5, RNA in situ) PMID:17893246
- tjap1: (Pharyngula:High-pec, RNA in situ); (Hatching:Long-pec, RNA in situ)
- tk1: (Hatching:Long-pec, RNA in situ); (Pharyngula:High-pec, RNA in situ)
- tln1: (Hatching:Long-pec, RNA in situ); (Pharyngula:High-pec, RNA in situ)
- tma7: (Pharyngula:High-pec, RNA in situ); (Hatching:Long-pec, RNA in situ)
- tmem134: (Pharyngula:High-pec, RNA in situ); (Pharyngula:Prim-15, RNA in situ); 5 more
- tnfsf10l: (Hatching:Long-pec, RNA in situ); (Pharyngula:High-pec, RNA in situ)
- tp53: (Hatching:Long-pec, RNA in situ) PMID:26225764
- tpbg (trophoblast glycoprotein): (Hatching:Long-pec, RNA in situ); (Pharyngula:Prim-25, RNA in situ); 2 more
- ttll10 (tubulin tyrosine ligase-like family, member 10): (Pharyngula:High-pec, RNA in situ); (Hatching:Long-pec, RNA in situ)
- tube1: (Pharyngula:High-pec, RNA in situ); (Pharyngula:Prim-15, RNA in situ); 2 more
- txndc12: (Hatching:Long-pec, RNA in situ) PMID:30359749; (Pharyngula:Prim-5, RNA in situ) PMID:30359749
- tyms: (Pharyngula:Prim-25, RNA in situ); (Hatching:Long-pec, RNA in situ); 2 more
- uacab: (Hatching:Long-pec, RNA in situ); (Pharyngula:Prim-25, RNA in situ); 6 more
- umps: (Hatching:Long-pec, RNA in situ); (Pharyngula:High-pec, RNA in situ)
- utp20: (Hatching:Long-pec, RNA in situ); (Pharyngula:High-pec, RNA in situ)
- utp4: (Hatching:Long-pec, RNA in situ); (Pharyngula:High-pec, RNA in situ)
- vcam1b: (Pharyngula:Prim-15, RNA in situ); (Pharyngula:Prim-5, RNA in situ); 3 more
- vdrb: (Pharyngula:High-pec, RNA in situ); (Hatching:Long-pec, RNA in situ)
- veph1: (Pharyngula:High-pec, RNA in situ); (Pharyngula:Prim-15, RNA in situ); 2 more
- vmp1 (vacuole membrane protein 1): (Pharyngula:Prim-15, RNA in situ); (Pharyngula:Prim-25, RNA in situ); 2 more
- wdr12: (Hatching:Long-pec, RNA in situ); (Pharyngula:High-pec, RNA in situ)
- wdr75: (Segmentation:26+ somites, RNA in situ); (Hatching:Long-pec, RNA in situ); 3 more
- wls: (Larval:Protruding-mouth, RNA in situ) PMID:20652957; (Hatching:Long-pec, RNA in situ) PMID:20652957; 1 more
- xrcc5: (Pharyngula:Prim-5, RNA in situ) PMID:15914672
- xrcc6: (Hatching:Long-pec, RNA in situ); (Pharyngula:High-pec, RNA in situ); 1 more
- yap1: (Pharyngula:Prim-15, RNA in situ) PMID:24598795; (Larval:Protruding-mouth, RNA in situ) PMID:24598795
- ywhaba: (Pharyngula:Prim-5, RNA in situ) PMID:17127101
- ywhae1: (Pharyngula:Prim-5, RNA in situ) PMID:17127101
- ywhae2: (Pharyngula:Prim-5, RNA in situ) PMID:17127101; (Hatching:Long-pec, RNA in situ) PMID:17127101
- ywhaqa (tyrosine 3-monooxygenase/tryptophan 5-monooxygenase activation protein, theta polypeptide a): (Pharyngula:Prim-5, RNA in situ) PMID:17127101
- ywhaqb: (Pharyngula:Prim-5, RNA in situ) PMID:17127101
- zdhhc8b: (Pharyngula:Prim-15, RNA in situ); (Pharyngula:Prim-25, RNA in situ)
- zeb2a: (Pharyngula:Prim-25, RNA in situ); (Pharyngula:Prim-15, RNA in situ)
- zfhx3b: (Pharyngula:Prim-15, RNA in situ); (Pharyngula:Prim-25, RNA in situ); 2 more
- zfp36l1b: (Pharyngula:Prim-25, RNA in situ); (Hatching:Long-pec, RNA in situ); 5 more
- zgc:172136: (Pharyngula:High-pec, RNA in situ); (Hatching:Long-pec, RNA in situ)
- zgc:85777: (Larval:Day 5, RNA in situ); (Pharyngula:High-pec, RNA in situ); 1 more
- zgc:92242: (Hatching:Long-pec, RNA in situ); (Pharyngula:High-pec, RNA in situ)
- zhx3a: (Pharyngula:High-pec, RNA in situ); (Pharyngula:Prim-15, RNA in situ); 2 more
- zic5: (Hatching:Long-pec, RNA in situ); (Pharyngula:High-pec, RNA in situ)
- zmynd10: (Pharyngula:Prim-15, RNA in situ); (Pharyngula:Prim-25, RNA in situ)
- znf488: (Pharyngula:Prim-5, RNA in situ); (Pharyngula:Prim-25, RNA in situ); 5 more
- znf503: (Pharyngula:Prim-5, RNA in situ); (Segmentation:26+ somites, RNA in situ); 1 more
- zp2.6: (Pharyngula:Prim-25, RNA in situ); (Pharyngula:Prim-15, RNA in situ)

Identifier: ZFA:0001083
Synonyms: ventricular zones
Parent terms: is a anatomical entity; is a proliferative region; part of ventricular system
